microRNA set: regulation of angiotensin-activated signaling pathway (GO:0110061)
Species: Homo sapiens
Database: miEAA, GO Annotations indirect mature

microRNAs (55):
- hsa-miR-142-3p
- hsa-miR-300
- hsa-miR-4662a-5p
- hsa-miR-200b-3p
- hsa-miR-139-5p
- hsa-miR-625-3p
- hsa-miR-548g-5p
- hsa-miR-548x-5p
- hsa-miR-4455
- hsa-miR-148b-3p
- hsa-miR-145-5p
- hsa-miR-138-5p
- hsa-miR-6507-5p
- hsa-miR-380-3p
- hsa-miR-4495
- hsa-miR-3688-3p
- hsa-miR-190a-3p
- hsa-miR-30a-5p
- hsa-miR-1277-5p
- hsa-miR-4753-5p
- hsa-miR-6768-3p
- hsa-miR-519d-5p
- hsa-miR-203a-3p
- hsa-miR-5007-3p
- hsa-miR-335-5p
- hsa-miR-135a-5p
- hsa-miR-584-3p
- hsa-miR-548aw
- hsa-miR-1468-3p
- hsa-miR-5695
- hsa-miR-515-5p
- hsa-miR-548f-5p
- hsa-miR-574-5p
- hsa-miR-124-3p
- hsa-miR-519e-5p
- hsa-miR-30d-5p
- hsa-miR-126-3p
- hsa-miR-4789-5p
- hsa-miR-6867-5p
- hsa-miR-200c-3p
- hsa-miR-30b-5p
- hsa-miR-548aj-5p
- hsa-miR-411-3p
- hsa-miR-379-3p
- hsa-miR-30e-5p
- hsa-miR-506-3p
- hsa-miR-146a-5p
- hsa-miR-584-5p
- hsa-miR-340-5p
- hsa-miR-511-3p
- hsa-miR-144-5p
- hsa-miR-30c-5p
- hsa-miR-148a-3p
- hsa-miR-5093
- hsa-miR-5011-5p
